Set: t-tubule
Species: Homo sapiens
Database: Harmonizome dataset COMPARTMENTS Text-mining Protein Localization Evidence Scores
Description: Invagination of the plasma membrane of a muscle cell that extends inward from the cell surface around each myofibril. The ends of T-tubules make contact with the sarcoplasmic reticulum membrane. (Gene Ontology, GO_0030315)
Set type: cellular component
Association: protein-cellular component associations from automated text-mining of biomedical literature
Measurement: association by text-mining

Genes (221):
CACNA1S, QDPR, RYR1, JPH2, CASQ2, CASQ1, TRDN, CAV3, BIN1, JPH1, SYPL2, MTHFR, DNAH8, MTM1, RYR3, DYSF, DMD, INS, AMPH, ANK2, AHNAK2, KAAG1, SLMAP, AKAP7, ANK3,
SLC8A1, RYR2, DRD4, KCNJ4, ATP2A1, TAAR6, MGAM, GLE1, MTR, AHNAK, CALM1, IRF6, CALM3, CALM2, ZNF189, FKBP1A, TGFA, VAX1, KCNE4, MTRR, ASPH, TBX10, ATP2A2, FER1L5, CAPN3,
SCN4A, SLITRK1, STYXL2, PLN, GRIK3, DUSP29, MYOF, SLC22A24, MTMR12, LRRC10, NT5C3A, FHIT, TRPC3, SCN1B, ACHE, ALX3, KCNJ2, ANK1, TRPC1, SETD7, GJA1, ZIC2, ATP11A, ITGA2, ANXA6,
MTHFD1, SGCD, FTO, PANX1, MARCHF7, MS4A2, ADCY2, F2, TFDP3, TCAP, TRIM72, KCNQ1, CD58, MKX, COMT, DNAJC16, FXYD1, RAB6B, SELENON, MTMR14, CHRNA7, SLC6A4, TTN, DAG1, STAC3,
STBD1, GPR88, MBNL1, ART3, MSX1, KCNE2, CBLN4, CNTN3, ATF7IP, ARHGAP29, SRL, KCNE5, SLC25A32, GOT2, VCL, PVALB, NT5E, SLC2A1, DCDC2, GOT1, SLC16A3, GSTP1, MMD, DTNA, IRX4,
LHX8, CACNA2D1, SLC4A4, STT3A, TBX4, BHMT, DCPS, FTL, FTH1, GSTM4, C1orf167, CAVIN4, JSRP1, CD320, KCNJ5, GNS, CBLN2, SLC4A5, FGF11, FRMD7, CELF1, NUDT10, AVPR2, TGFB3, PPP2R2B,
TCF7L2, DOC2B, FGF17, SSPN, TCF7, ZDHHC8, ROR2, CD276, VAMP5, EDNRA, ADRB2, INTU, BAG2, FGF13, ATP1A2, FGF12, ENPP1, ADRB3, SLN, CLCN1, DNAAF10, SDF4, PLCB1, SRD5A2, BSN,
SLC5A11, SACS, ZIC3, SPRY4, SLC27A1, GPANK1, ANXA7, FOXE1, ST8SIA2, TCN2, DNM2, AGTRAP, WRAP73, KIF3C, ENTPD2, SCN5A, ETV5, STIM1, SLC16A4, PRKD1, CALCA, KCNE1, AKAP5, CAV1, FN1,
HTR1B, PDGFRA, NPAS2, PDCD1LG2, MIR22, KCNJ11, AP1M2, GAD2, AP2M1, BMAL1, EPHA2, PREP, RBCK1, CUBN, POPDC1, ERBB4, GLRA2, ALPP, CAVIN2, ALB, PARP6
